Organism: Homo sapiens
Source: Enrichr library GWAS Catalog 2025
Set type: genes mapped to variants associated with a trait
Resource: https://www.ebi.ac.uk/gwas

Genes (10):
VHL, CLN3, HLA-DOB, HLA-DQB2, NDFIP2, HLA-DQB1, FMN2, DHCR7, HLA-DRB5, MAST4

Gene list: BULLOUS PEMPHIGOID
